Organism: Homo sapiens
Source: Probes & Drugs

Targets (22):
- TUBB (tubulin beta class I): cellular pActivity 6.47
- TUBB3 (tubulin beta 3 class III): cellular pActivity 6.47
- TUBA3E (tubulin alpha 3e): cellular pActivity 6.47
- TUBB2B (tubulin beta 2B class IIb): cellular pActivity 6.47
- TUBA1A (tubulin alpha 1a): cellular pActivity 6.47
- TUBB6 (tubulin beta 6 class V): cellular pActivity 6.47
- TUBA1C (tubulin alpha 1c): cellular pActivity 6.47
- TRPM3 (transient receptor potential cation channel subfamily M member 3): blocker; biochemical pActivity 5.2
- YES1 (YES proto-oncogene 1, Src family tyrosine kinase): biochemical pActivity 4.95
- ACHE (acetylcholinesterase (Yt blood group)): biochemical pActivity 5.04
- XDH (xanthine dehydrogenase): inhibitor; biochemical pActivity 4.95
- TUBB4A (tubulin beta 4A class IVa): cellular pActivity 6.47
- TUBB4B (tubulin beta 4B class IVb): cellular pActivity 6.47
- TUBB1 (tubulin beta 1 class VI): cellular pActivity 6.47
- TUBA1B (tubulin alpha 1b): cellular pActivity 6.47
- TUBA3C (tubulin alpha 3c): cellular pActivity 6.47
- CYP19A1 (cytochrome P450 family 19 subfamily A member 1): inhibitor; biochemical pActivity 6.07
- TUBB2A (tubulin beta 2A class IIa): cellular pActivity 6.47
- TUBB8 (tubulin beta 8 class VIII): cellular pActivity 6.47
- BCHE (butyrylcholinesterase): biochemical pActivity 4.85
- ESR2 (estrogen receptor 2): agonist; biochemical pActivity 7.44
- TUBA4A (tubulin alpha 4a): cellular pActivity 6.47

Compound: liquiritigenin
